# quinone reductase (NADPH) activity

Organism: Saccharomyces cerevisiae S288C
Source: Gene Ontology annotations
Aspect: molecular function
Evidence codes: EXP inferred from experiment; IBA biological aspect of ancestor; IDA direct assay; IEA electronic annotation

Catalysis of the reaction: 2 a quinone + NADPH + H+ = 2 a 1,4-benzosemiquinone + NADP+.

Genes annotated directly (1):
- ZTA1 (NADPH:quinone reductase): enables, IDA PMID:17497241; EXP PMID:21820057; IEA; IBA

Identifier: GO:0003960
Synonyms: NADPH:quinone reductase activity
Parent terms: is a NADPH dehydrogenase activity; is a oxidoreductase activity, acting on NAD(P)H, quinone or similar compound as acceptor
